protein folding chaperone complex
Schizosaccharomyces pombe, Gene Ontology annotations

A protein complex required for the non-covalent folding or unfolding, maturation, stabilization or assembly or disassembly of macromolecular structures. Usually active during or immediately after completion of translation. Many chaperone complexes contain heat shock proteins.

Identifier: GO:0101031
Parent terms: is a intracellular protein-containing complex
Child terms with annotated genes: chaperonin-containing T-complex (8); HSP90-CDC37 chaperone complex (1)
Aspect: cellular component
Evidence codes: IBA biological aspect of ancestor

Genes annotated directly (1):
- SPOM_SPBC2G5.01 (Ca(2+) binding protein): part of, IBA

Further genes annotated to more specific terms (9):
- cct1 (chaperonin-containing T-complex alpha subunit Cct1)
- cct2 (chaperonin-containing T-complex beta subunit Cct2)
- cct3 (chaperonin-containing T-complex gamma subunit Cct3)
- cct4 (chaperonin-containing T-complex delta subunit Cct4)
- cct5 (chaperonin-containing T-complex epsilon subunit Cct5)
- cct6 (chaperonin-containing T-complex zeta subunit Cct6)
- cct7 (chaperonin-containing T-complex eta subunit Cct7)
- cct8 (chaperonin-containing T-complex theta subunit Cct8)
- cdc37 (Hsp90 co-chaperone Cdc37)
